Gene list: TG(22:5(4Z,7Z,10Z,13Z,16Z)/20:5(5Z,8Z,11Z,14Z,17Z)/22:5(4Z,7Z,10Z,13Z,16Z))
Species: Homo sapiens
Database: Harmonizome dataset HMDB Metabolites of Enzymes
Link: http://www.hmdb.ca/metabolites/HMDB55117
Set type: metabolite
Association: protein-metabolite associations by manual literature curation
Measurement: association by literature curation

Genes (34):
- APOA4 (apolipoprotein A4)
- APOA1 (apolipoprotein A1)
- PLB1 (phospholipase B1)
- PNLIP (pancreatic lipase)
- LIPC (lipase C, hepatic type)
- CD36 (CD36 molecule (CD36 blood group))
- CPT1B (carnitine palmitoyltransferase 1B)
- DGAT2 (diacylglycerol O-acyltransferase 2)
- APOE (apolipoprotein E)
- PNLIPRP1 (pancreatic lipase related protein 1)
- LIPE (lipase E, hormone sensitive type)
- CES1 (carboxylesterase 1)
- LIPA (lipase A, lysosomal acid type)
- APOB (apolipoprotein B)
- MOGAT2 (monoacylglycerol O-acyltransferase 2)
- CPT1A (carnitine palmitoyltransferase 1A)
- APOC3 (apolipoprotein C3)
- CEL (carboxyl ester lipase)
- MTTP (microsomal triglyceride transfer protein)
- APOA5 (apolipoprotein A5)
- MOGAT1 (monoacylglycerol O-acyltransferase 1)
- SLC27A1 (solute carrier family 27 member 1)
- MGLL (monoglyceride lipase)
- CPT2 (carnitine palmitoyltransferase 2)
- P4HB (prolyl 4-hydroxylase subunit beta)
- LIPF (lipase F, gastric type)
- CETP (cholesteryl ester transfer protein)
- PNPLA4 (patatin like domain 4, phospholipase and triacylglycerol lipase)
- MOGAT3 (monoacylglycerol O-acyltransferase 3)
- LIPG (lipase G, endothelial type)
- DGAT1 (diacylglycerol O-acyltransferase 1)
- LPL (lipoprotein lipase)
- PNPLA3 (patatin like domain 3, 1-acylglycerol-3-phosphate O-acyltransferase)
- PNLIPRP2 (pancreatic lipase related protein 2 (gene/pseudogene))
